Transcription factor: Ewsr1 (Ewing sarcoma breakpoint region 1)
Species: Mus musculus
Database: TFLink, small- and large-scale evidence

Targets (3):
Tert, Fgf10, Upp1
